Gene list: PMC10313373-jci-133-164637-s072.pdf-22-PBX3 PBX3
Species: Homo sapiens
Database: Enrichr library Rummagene transcription factors
Study: PMC10313373
Set type: gene sets mined from supplementary tables of open-access papers
Resource: https://rummagene.com/

Genes (81):
- ABCE1 (ATP binding cassette subfamily E member 1)
- ACTA2 (actin alpha 2, smooth muscle)
- AKAP12 (A-kinase anchoring protein 12)
- ALDH9A1 (aldehyde dehydrogenase 9 family member A1)
- BASP1 (brain abundant membrane attached signal protein 1)
- BAZ1B (bromodomain adjacent to zinc finger domain 1B)
- BID (BH3 interacting domain death agonist)
- CADM1 (cell adhesion molecule 1)
- CALM3 (calmodulin 3)
- CCAR1 (cell division cycle and apoptosis regulator 1)
- CCDC50 (coiled-coil domain containing 50)
- CCN2 (cellular communication network factor 2)
- CCND1 (cyclin D1)
- CEP170 (centrosomal protein 170)
- CNTNAP2 (contactin associated protein 2)
- CPE (carboxypeptidase E)
- CSTF3 (cleavage stimulation factor subunit 3)
- DAAM1 (dishevelled associated activator of morphogenesis 1)
- DDX1 (DEAD-box helicase 1)
- DHX9 (DExH-box helicase 9)
- DNAJC2 (DnaJ heat shock protein family (Hsp40) member C2)
- DUSP6 (dual specificity phosphatase 6)
- EIF3A (eukaryotic translation initiation factor 3 subunit A)
- ENAH (ENAH actin regulator)
- FADS1 (fatty acid desaturase 1)
- FN1 (fibronectin 1)
- FNBP1L (formin binding protein 1 like)
- GLRX5 (glutaredoxin 5)
- GPC2 (glypican 2)
- GSTO1 (glutathione S-transferase omega 1)
- HDGF (heparin binding growth factor)
- HSPA8 (heat shock protein family A (Hsp70) member 8)
- ID4 (inhibitor of DNA binding 4)
- IMPDH2 (inosine monophosphate dehydrogenase 2)
- IPO7 (importin 7)
- KIF21A (kinesin family member 21A)
- KIF5C (kinesin family member 5C)
- KLC1 (kinesin light chain 1)
- KPNB1 (karyopherin subunit beta 1)
- MACF1 (microtubule actin crosslinking factor 1)
- MAP1B (microtubule associated protein 1B)
- MEX3A (mex-3 RNA binding family member A)
- MLLT11 (MLLT11 transcription factor 7 cofactor)
- MRPS26 (mitochondrial ribosomal protein S26)
- MT-CO2 (mitochondrially encoded cytochrome c oxidase II)
- MT-CYB (mitochondrially encoded cytochrome b)
- MT-ND4L (mitochondrially encoded NADH 4L dehydrogenase)
- MT-ND5 (mitochondrially encoded NADH dehydrogenase 5)
- MT-ND6 (mitochondrially encoded NADH dehydrogenase 6)
- MT1X (metallothionein 1X)
- MT2A (metallothionein 2A)
- NAA11 (N-alpha-acetyltransferase 11, NatA catalytic subunit)
- NDUFB8 (NADH:ubiquinone oxidoreductase subunit B8)
- NEXN (nexilin F-actin binding protein)
- PCM1 (pericentriolar material 1)
- PLCG2 (phospholipase C gamma 2)
- PLPPR3 (phospholipid phosphatase related 3)
- POLR1F (RNA polymerase I subunit F)
- PRDX6 (peroxiredoxin 6)
- PRKCI (protein kinase C iota)
- RABL6 (RAB, member RAS oncogene family like 6)
- RGS5 (regulator of G protein signaling 5)
- RHOB (ras homolog family member B)
- SESN3 (sestrin 3)
- SLC2A14 (solute carrier family 2 member 14)
- SLC2A3 (solute carrier family 2 member 3)
- SPRY2 (sprouty RTK signaling antagonist 2)
- SUCO (SUN domain containing ossification factor)
- SYT1 (synaptotagmin 1)
- TCAF1 (TRPM8 channel associated factor 1)
- TMSB4X (thymosin beta 4 X-linked)
- TOP1 (DNA topoisomerase I)
- TPM2 (tropomyosin 2)
- TSC22D1 (TSC22 domain family member 1)
- TUBA1C (tubulin alpha 1c)
- TUBB2B (tubulin beta 2B class IIb)
- TXNL4A (thioredoxin like 4A)
- UGP2 (UDP-glucose pyrophosphorylase 2)
- WTAP (WT1 associated protein)
- YIF1A (Yip1 interacting factor homolog A, membrane trafficking protein)
- YWHAG (tyrosine 3-monooxygenase/tryptophan 5-monooxygenase activation protein gamma)
